Relations of Homo sapiens NFYB in MSigDB transcription factor motif sets, through Pathway Commons

NFYB has its expression controlled by LEF1; MYOG; NF1; PAX6; POU2F1; SP1; STAT5A; ZIC3.